microRNA set: Myotonic muscular dystrophy
Species: Homo sapiens
Database: miEAA, MNDR precursor

microRNAs (12):
- hsa-mir-29b-1
- hsa-mir-103a-2
- hsa-mir-125b-2
- hsa-mir-23b
- hsa-mir-107
- hsa-mir-1-2
- hsa-mir-103a-1
- hsa-mir-29b-2
- hsa-mir-1-1
- hsa-mir-33b
- hsa-mir-33a
- hsa-mir-125b-1
